Organism: Escherichia coli K-12
Source: Gene Ontology annotations
Aspect: biological process
Evidence codes: IEP expression pattern

Genes annotated directly (1):
- argR (DNA-binding transcriptional dual regulator ArgR): acts upstream of or within, IEP PMID:12003934

GO term: regulation of arginine catabolic process
Any process that modulates the frequency, rate or extent of arginine catabolic process.
Identifier: GO:1900081
Synonyms: regulation of arginine breakdown; regulation of arginine catabolism; regulation of arginine degradation
Parent terms: is a regulation of amino acid metabolic process; is a regulation of amine catabolic process; is a regulation of small molecule metabolic process
Regulates: regulates L-arginine catabolic process
